Organism: Rattus norvegicus
Source: Gene Ontology annotations
Aspect: molecular function
Evidence codes: IBA biological aspect of ancestor; IEA electronic annotation; ISO sequence orthology

Genes annotated directly (3):
- Etf1 (eukaryotic translation termination factor 1): enables, IBA
- Mtrf1: enables, IEA; ISO
- Mtrf1l: enables, IEA; ISO

GO term: translation release factor activity, codon specific
A translation release factor that is specific for one or more particular termination codons; acts at the ribosomal A-site and require polypeptidyl-tRNA at the P-site.
Identifier: GO:0016149
Parent terms: is a translation release factor activity
